Gene set: ORM1
Species: Homo sapiens
Database: Harmonizome dataset Pathway Commons Protein-Protein Interactions
Description: orosomucoid 1. This gene encodes a key acute phase plasma protein. Because of its increase due to acute inflammation, this protein is classified as an acute-phase reactant. The specific function of this protein has not yet been determined; however, it may be involved in aspects of immunosuppression. [provided by RefSeq, Jul 2008] (NCBI Entrez Gene Database, 5004)
Link: http://www.ncbi.nlm.nih.gov/gene/5004
Set type: interacting protein
Association: protein-protein associations from low-throughput or high-throughput protein-protein interaction data
Measurement: association by data aggregation

Genes (10):
- ALB (albumin)
- BLVRB (biliverdin reductase B)
- CCR5 (C-C motif chemokine receptor 5)
- GLUD1 (glutamate dehydrogenase 1)
- GSDMB (gasdermin B)
- HNF4A (hepatocyte nuclear factor 4 alpha)
- PIK3R3 (phosphoinositide-3-kinase regulatory subunit 3)
- SERPINE1 (serpin family E member 1)
- TMEM37 (transmembrane protein 37)
- TP63 (tumor protein p63)
